# N-omega-Hydroxy-L-arginine

Organism: Homo sapiens
Source: DSigDB
Evidence: ChEMBL activity

Targets (1):
- NFKB1 (nuclear factor kappa B subunit 1): Potency 398.1 nM
